microRNA set: Arhgap5
Species: Mus musculus
Database: miEAA, NPInter mature

microRNAs (15):
mmu-miR-495-3p, mmu-miR-324-3p, mmu-miR-876-3p, mmu-miR-377-3p, mmu-miR-505-3p, mmu-miR-140-3p, mmu-miR-135b-5p, mmu-miR-421-3p, mmu-miR-7a-1-3p, mmu-miR-10a-3p, mmu-miR-546, mmu-miR-335-3p, mmu-miR-423-3p, mmu-miR-3475-3p, mmu-miR-1192
